Organism: Homo sapiens
Source: miEAA, miRPathDB GO Biological process mature

microRNAs (18):
- hsa-miR-126-3p
- hsa-miR-376c-3p
- hsa-miR-708-5p
- hsa-miR-125a-5p
- hsa-miR-204-5p
- hsa-miR-497-5p
- hsa-miR-34a-5p
- hsa-miR-145-5p
- hsa-miR-128-3p
- hsa-miR-29a-3p
- hsa-miR-125b-5p
- hsa-miR-451a
- hsa-miR-153-3p
- hsa-miR-34c-5p
- hsa-miR-34a-3p
- hsa-miR-449a
- hsa-miR-199a-5p
- hsa-miR-181a-5p

microRNA set: negative regulation of signal transduction by p53 class mediator
